Amylases alpha (AMY)
Homo sapiens, HGNC gene groups

α-Amylase is a protein enzyme EC 3.2.1.1 that hydrolyses alpha bonds of large, alpha-linked polysaccharides, such as starch and glycogen, yielding glucose and maltose. It is the major form of amylase found in humans and other mammals. It is also present in seeds containing starch as a food reserve, and is secreted by many fungi. References: PMID:2788608.

Identifier: HGNC group 1648
Parent terms: subgroup of Glycoside hydrolase family

Members (6):
- AMY1C (amylase alpha 1C)
- AMY2A (amylase alpha 2A)
- AMY1A (amylase alpha 1A)
- AMY2B (amylase alpha 2B)
- AMYP1 (amylase alpha pseudogene 1)
- AMY1B (amylase alpha 1B)
